# vav1

Organism: Homo sapiens
Source: Harmonizome dataset GeneRIF Biological Term Annotations
Set type: biological term
Association: gene-biological term associations from literature-supported statements describing functions of genes
Measurement: association by literature curation

vav 1 guanine nucleotide exchange factor. This gene is a member of the VAV gene family. The VAV proteins are guanine nucleotide exchange factors (GEFs) for Rho family GTPases that activate pathways leading to actin cytoskeletal rearrangements and transcriptional alterations. The encoded protein is important in hematopoiesis, playing a role in T-cell and B-cell development and activation. The encoded protein has been identified as the specific binding partner of Nef proteins from HIV-1. Coexpression and binding of these partners initiates profound morphological changes, cytoskeletal rearrangements and the JNK/SAPK signaling cascade, leading to increased levels of viral transcription and replication. Alternatively spliced transcript variants encoding multiple isoforms have been observed for this gene. [provided by RefSeq, Apr 2012] (NCBI Entrez Gene Database, 7409)

Genes (48):
- ABL1 (ABL proto-oncogene 1, non-receptor tyrosine kinase)
- ARHGDIB (Rho GDP dissociation inhibitor beta)
- BCL2 (BCL2 apoptosis regulator)
- BRCA1 (BRCA1 DNA repair associated)
- CD28 (CD28 molecule)
- CD86 (CD86 molecule)
- CDC25A (cell division cycle 25A)
- CNN1 (calponin 1)
- CXCL12 (C-X-C motif chemokine ligand 12)
- DNM2 (dynamin 2)
- ELAVL1 (ELAV like RNA binding protein 1)
- GP6 (glycoprotein VI platelet)
- GRAP (GRB2 related adaptor protein)
- GRAP2 (GRB2 related adaptor protein 2)
- IDO1 (indoleamine 2,3-dioxygenase 1)
- ITGA4 (integrin subunit alpha 4)
- ITGAL (integrin subunit alpha L)
- ITGAM (integrin subunit alpha M)
- ITGB1 (integrin subunit beta 1)
- ITGB2 (integrin subunit beta 2)
- ITGB3 (integrin subunit beta 3)
- KHDRBS1 (KH RNA binding domain containing, signal transduction associated 1)
- KIT (KIT proto-oncogene, receptor tyrosine kinase)
- LAT (linker for activation of T cells)
- LCP2 (lymphocyte cytosolic protein 2)
- MAP2K3 (mitogen-activated protein kinase kinase 3)
- MAPK1 (mitogen-activated protein kinase 1)
- MAPK14 (mitogen-activated protein kinase 14)
- MAPK3 (mitogen-activated protein kinase 3)
- MYC (MYC proto-oncogene, bHLH transcription factor)
- NCK1 (NCK adaptor protein 1)
- NFAM1 (NFAT activating protein with ITAM motif 1)
- PLCG1 (phospholipase C gamma 1)
- PTK2B (protein tyrosine kinase 2 beta)
- PTPN6 (protein tyrosine phosphatase non-receptor type 6)
- RAC1 (Rac family small GTPase 1)
- RAC2 (Rac family small GTPase 2)
- RASGRF2 (Ras protein specific guanine nucleotide releasing factor 2)
- SNAI1 (snail family transcriptional repressor 1)
- SNAI2 (snail family transcriptional repressor 2)
- SPI1 (Spi-1 proto-oncogene)
- SRF (serum response factor)
- STAP2 (signal transducing adaptor family member 2)
- SYK (spleen associated tyrosine kinase)
- TP73 (tumor protein p73)
- VAV1 (vav guanine nucleotide exchange factor 1)
- VAV3 (vav guanine nucleotide exchange factor 3)
- ZAP70 (zeta chain of T cell receptor associated protein kinase 70)
